Organism: Mus musculus
Source: miEAA, GO Annotations indirect mature

microRNAs (5):
- mmu-miR-124-3p
- mmu-miR-181b-5p
- mmu-miR-216b-5p
- mmu-miR-425-5p
- mmu-miR-692

microRNA set: mitochondrial respirasome assembly (GO:0097250)
